# negative regulation of helicase activity (GO:0051097)

Organism: Homo sapiens
Source: miEAA, GO Annotations indirect mature

microRNAs (177):
hsa-miR-638, hsa-miR-548at-5p, hsa-miR-1247-3p, hsa-miR-6785-5p, hsa-miR-125b-1-3p, hsa-miR-485-5p, hsa-miR-543, hsa-miR-149-3p, hsa-miR-2110, hsa-miR-214-3p, hsa-miR-1972, hsa-miR-518c-3p, hsa-miR-6760-5p, hsa-miR-204-5p, hsa-miR-2054, hsa-miR-520c-3p, hsa-miR-138-5p, hsa-miR-6882-5p, hsa-miR-3065-5p, hsa-miR-28-3p, hsa-miR-1248, hsa-miR-124-3p, hsa-miR-6731-5p, hsa-miR-4795-5p, hsa-miR-133b,
hsa-miR-199b-5p, hsa-miR-6835-5p, hsa-miR-6778-5p, hsa-miR-6752-5p, hsa-miR-331-3p, hsa-miR-4795-3p, hsa-miR-7150, hsa-miR-4516, hsa-miR-1909-3p, hsa-miR-23b-3p, hsa-miR-504-5p, hsa-miR-6883-5p, hsa-miR-20a-5p, hsa-miR-6129, hsa-miR-25-3p, hsa-miR-4286, hsa-miR-373-3p, hsa-miR-612, hsa-miR-126-5p, hsa-miR-6749-3p, hsa-miR-4474-5p, hsa-miR-9-5p, hsa-miR-128-3p, hsa-miR-216a-5p, hsa-miR-6130,
hsa-miR-4510, hsa-miR-1264, hsa-miR-92a-3p, hsa-miR-222-3p, hsa-miR-5003-5p, hsa-miR-4434, hsa-miR-937-5p, hsa-miR-30b-5p, hsa-miR-30c-5p, hsa-miR-1237-3p, hsa-miR-4728-5p, hsa-miR-4271, hsa-miR-605-5p, hsa-miR-30e-5p, hsa-miR-449a, hsa-miR-106a-5p, hsa-miR-4763-3p, hsa-miR-155-3p, hsa-miR-6825-5p, hsa-miR-1249-5p, hsa-miR-92a-1-5p, hsa-miR-185-5p, hsa-miR-1-3p, hsa-miR-15a-5p, hsa-miR-578,
hsa-miR-491-5p, hsa-miR-217-5p, hsa-miR-151a-5p, hsa-miR-1285-3p, hsa-miR-199a-5p, hsa-miR-192-5p, hsa-miR-6842-5p, hsa-miR-1207-5p, hsa-miR-660-3p, hsa-miR-300, hsa-miR-5703, hsa-miR-3165, hsa-miR-1250-3p, hsa-miR-106b-5p, hsa-miR-6797-5p, hsa-miR-155-5p, hsa-miR-215-5p, hsa-miR-150-5p, hsa-miR-4650-5p, hsa-miR-4644, hsa-miR-377-3p, hsa-miR-27a-3p, hsa-miR-22-3p, hsa-miR-4531, hsa-miR-1228-3p,
hsa-miR-4651, hsa-miR-324-5p, hsa-miR-150-3p, hsa-miR-92a-2-5p, hsa-miR-10b-5p, hsa-miR-505-5p, hsa-miR-1296-3p, hsa-miR-454-3p, hsa-miR-16-5p, hsa-miR-5693, hsa-miR-663a, hsa-miR-1225-3p, hsa-miR-5587-3p, hsa-miR-608, hsa-miR-4697-3p, hsa-miR-6780b-5p, hsa-miR-181c-5p, hsa-miR-146a-5p, hsa-miR-4682, hsa-let-7c-5p, hsa-miR-375-3p, hsa-miR-6127, hsa-miR-6516-3p, hsa-miR-526b-5p, hsa-miR-6868-3p,
hsa-miR-5702, hsa-miR-26a-1-3p, hsa-miR-223-3p, hsa-miR-181a-5p, hsa-miR-4276, hsa-miR-1233-5p, hsa-miR-6722-3p, hsa-miR-4725-3p, hsa-miR-29c-3p, hsa-miR-18a-5p, hsa-miR-335-3p, hsa-miR-5197-5p, hsa-miR-194-3p, hsa-miR-5193, hsa-miR-34a-5p, hsa-miR-6766-5p, hsa-miR-30a-5p, hsa-miR-6133, hsa-miR-4306, hsa-miR-181b-5p, hsa-miR-513b-3p, hsa-miR-3529-3p, hsa-miR-6803-5p, hsa-miR-125b-5p, hsa-miR-8085,
hsa-miR-125a-5p, hsa-miR-17-5p, hsa-miR-19a-3p, hsa-miR-330-3p, hsa-miR-6751-5p, hsa-miR-214-5p, hsa-miR-8071, hsa-miR-126-3p, hsa-miR-200c-3p, hsa-miR-622, hsa-miR-132-3p, hsa-miR-6880-5p, hsa-miR-142-5p, hsa-miR-4736, hsa-miR-200a-3p, hsa-miR-30d-5p, hsa-miR-6756-5p, hsa-miR-203a-3p, hsa-miR-5196-3p, hsa-miR-34a-3p, hsa-miR-380-3p, hsa-miR-28-5p, hsa-miR-7110-5p, hsa-miR-19b-3p, hsa-miR-24-3p,
hsa-miR-449b-5p, hsa-miR-221-3p
